Organism: Caenorhabditis elegans
Source: WormEnrichr library Phenotypes WormBase 2018
Set type: genes associated with a phenotype

Genes (19):
epi-1, gex-2, gex-3, lam-1, lam-2, madd-2, madd-4, pat-2, sem-5, unc-33, unc-40, unc-51, unc-54, unc-60, unc-73, unc-93, unc-95, unc-97, unc-98

Gene set: muscle arm development defective WBPhenotype:0001930
